mRNA cis splicing, via spliceosome
Sus scrofa, Gene Ontology annotations

The joining together, after removal of an intervening sequence composed of one or more introns, of two segments of the same RNA molecule via spliceosomal catalysis to produce an mRNA composed only of exon sequences that all came from the same primary transcript.

Identifier: GO:0045292
Synonyms: nuclear mRNA cis splicing, via spliceosome
Parent terms: is a mRNA splicing, via spliceosome
Child terms with annotated genes: mRNA 5'-splice site recognition (8)
Aspect: biological process
Evidence codes: IBA biological aspect of ancestor; IEA electronic annotation; ISS sequence or structural similarity

Genes annotated directly (3):
- SDE2 (SDE2 telomere maintenance homolog): involved in, IBA; IEA
- DCPS (decapping enzyme, scavenger): involved in, ISS; IEA
- SF3A1 (splicing factor 3a subunit 1): involved in, IEA; IBA

Genes annotated directly: involved in, IEA (8):
NCBP2L, PRP4K, WBP4, PRPF40A, NCBP2, RBM17, C9orf78, PRPF40B

Genes annotated directly: involved in, IBA (13):
SLU7, PRPF8, SART1, CWC15, CACTIN, PRPF4, SYF2, YJU2, AAR2, SF3B1, CWC22, CLNS1A, BCAS2

Further genes annotated to more specific terms (8):
- PSIP1 (PC4 and SFRS1 interacting protein 1)
- Sus scrofa (pig) U1 spliceosomal RNA (multiple genes)
- SNRPC (small nuclear ribonucleoprotein polypeptide C)
- SRSF12 (serine and arginine rich splicing factor 12)
- SRSF1 (serine and arginine rich splicing factor 1)
- SFSWAP (splicing factor SWAP)
- PRPF39 (pre-mRNA processing factor 39)
- A0A287AVU1
